Organism: Gallus gallus
Source: Gene Ontology annotations
Aspect: cellular component
Evidence codes: IBA biological aspect of ancestor; IEA electronic annotation

Genes annotated directly (1):
- EXD1 (exonuclease 3'-5' domain containing 1): part of, IBA; IEA

GO term: PET complex
A protein complex that is composed of at least EXD1, TDRD12 and some PIWI protein. The complex is required for MILI slicing-triggered biogenesis and loading of MIWI2 piRNAs.
Identifier: GO:1990923
Parent terms: is a protein-containing complex
